PMC7881277 F3
Homo sapiens, Enrichr library PFOCR Pathways 2023

Study: PMC7881277
Set type: genes read from a pathway figure of a published paper
Resource: https://pfocr.wikipathways.org/

Genes (14):
- FADD (Fas associated via death domain)
- CASP9 (caspase 9)
- TRADD (TNFRSF1A associated via death domain)
- PLLP (plasmolipin)
- ATM (ATM serine/threonine kinase)
- MYD88 (MYD88 innate immune signal transduction adaptor)
- FAS (Fas cell surface death receptor)
- BID (BH3 interacting domain death agonist)
- CASP7 (caspase 7)
- BAX (BCL2 associated X, apoptosis regulator)
- BAD (BCL2 associated agonist of cell death)
- ENDOG (endonuclease G)
- XIAP (X-linked inhibitor of apoptosis)
- CASP3 (caspase 3)
